Gene set: nitric
Species: Homo sapiens
Database: Harmonizome dataset Phosphosite Textmining Biological Term Annotations
Set type: biological term
Association: protein-biological term associations by occurrence of biological term in abstracts of publications describing phosphosite on protein
Measurement: association by text-mining

Genes (118):
- ACACA (acetyl-CoA carboxylase alpha)
- ACACB (acetyl-CoA carboxylase beta)
- ACO1 (aconitase 1)
- ADRB2 (adrenoceptor beta 2)
- AKT1 (AKT serine/threonine kinase 1)
- AQP2 (aquaporin 2)
- ASS1 (argininosuccinate synthase 1)
- ATF2 (activating transcription factor 2)
- ATP5PD (ATP synthase peripheral stalk subunit d)
- BAD (BCL2 associated agonist of cell death)
- BCL2 (BCL2 apoptosis regulator)
- CALM1 (calmodulin 1)
- CAMK2A (calcium/calmodulin dependent protein kinase II alpha)
- CAV1 (caveolin 1)
- CDK1 (cyclin dependent kinase 1)
- CEBPB (CCAAT enhancer binding protein beta)
- CREB1 (cAMP responsive element binding protein 1)
- CRIP2 (cysteine rich protein 2)
- CTNNB1 (catenin beta 1)
- EGFR (epidermal growth factor receptor)
- EIF2AK2 (eukaryotic translation initiation factor 2 alpha kinase 2)
- ELK1 (ETS transcription factor ELK1)
- ESR1 (estrogen receptor 1)
- FHOD1 (formin homology 2 domain containing 1)
- FLT1 (fms related receptor tyrosine kinase 1)
- FOXO1 (forkhead box O1)
- FRK (fyn related Src family tyrosine kinase)
- FXYD1 (FXYD domain containing ion transport regulator 1)
- G3BP1 (G3BP stress granule assembly factor 1)
- GCH1 (GTP cyclohydrolase 1)
- GLO1 (glyoxalase I)
- GRIN1 (glutamate ionotropic receptor NMDA type subunit 1)
- GRIN2B (glutamate ionotropic receptor NMDA type subunit 2B)
- GSK3A (glycogen synthase kinase 3 alpha)
- GSK3B (glycogen synthase kinase 3 beta)
- GTF2I (general transcription factor IIi)
- GUCY1A1 (guanylate cyclase 1 soluble subunit alpha 1)
- GUCY1B1 (guanylate cyclase 1 soluble subunit beta 1)
- H3C1 (H3 clustered histone 1)
- HNF4A (hepatocyte nuclear factor 4 alpha)
- HSP90AB1 (heat shock protein 90 alpha family class B member 1)
- HSPB6 (heat shock protein family B (small) member 6)
- IKBKB (inhibitor of nuclear factor kappa B kinase subunit beta)
- IL6ST (interleukin 6 cytokine family signal transducer)
- INSR (insulin receptor)
- IRF3 (interferon regulatory factor 3)
- IRS1 (insulin receptor substrate 1)
- IRS2 (insulin receptor substrate 2)
- JAK1 (Janus kinase 1)
- JAK2 (Janus kinase 2)
- JUN (Jun proto-oncogene, AP-1 transcription factor subunit)
- KCNJ11 (potassium inwardly rectifying channel subfamily J member 11)
- KCNK2 (potassium two pore domain channel subfamily K member 2)
- KCNMA1 (potassium calcium-activated channel subfamily M alpha 1)
- KDR (kinase insert domain receptor)
- MAP2K1 (mitogen-activated protein kinase kinase 1)
- MAP2K2 (mitogen-activated protein kinase kinase 2)
- MAPK1 (mitogen-activated protein kinase 1)
- MAPK14 (mitogen-activated protein kinase 14)
- MAPK3 (mitogen-activated protein kinase 3)
- MAPK7 (mitogen-activated protein kinase 7)
- MAPK8 (mitogen-activated protein kinase 8)
- MAPT (microtubule associated protein tau)
- MARCKS (myristoylated alanine rich protein kinase C substrate)
- MBP (myelin basic protein)
- MTOR (mechanistic target of rapamycin kinase)
- MYL12B (myosin light chain 12B)
- NFKBIA (NFKB inhibitor alpha)
- NOS1 (nitric oxide synthase 1)
- NOS2 (nitric oxide synthase 2)
- NOS3 (nitric oxide synthase 3)
- NPR2 (natriuretic peptide receptor 2)
- NTRK1 (neurotrophic receptor tyrosine kinase 1)
- NTRK2 (neurotrophic receptor tyrosine kinase 2)
- PDE5A (phosphodiesterase 5A)
- PDLIM2 (PDZ and LIM domain 2)
- PDPK1 (3-phosphoinositide dependent protein kinase 1)
- PGAP3 (post-GPI attachment to proteins phospholipase 3)
- PIAS1 (protein inhibitor of activated STAT 1)
- PIK3R1 (phosphoinositide-3-kinase regulatory subunit 1)
- PKD2 (polycystin 2, transient receptor potential cation channel)
- PLCB3 (phospholipase C beta 3)
- PLCG1 (phospholipase C gamma 1)
- PLN (phospholamban)
- POLR2A (RNA polymerase II subunit A)
- PPP1R12A (protein phosphatase 1 regulatory subunit 12A)
- PPP1R14A (protein phosphatase 1 regulatory inhibitor subunit 14A)
- PPP1R17 (protein phosphatase 1 regulatory subunit 17)
- PPP1R1B (protein phosphatase 1 regulatory inhibitor subunit 1B)
- PRKAA1 (protein kinase AMP-activated catalytic subunit alpha 1)
- PRKAA2 (protein kinase AMP-activated catalytic subunit alpha 2)
- PRKCA (protein kinase C alpha)
- PRKCB (protein kinase C beta)
- PRKCQ (protein kinase C theta)
- PRKCZ (protein kinase C zeta)
- PRKG1 (protein kinase cGMP-dependent 1)
- RAP1GAP2 (RAP1 GTPase activating protein 2)
- RELA (RELA proto-oncogene, NF-kB subunit)
- RGS18 (regulator of G protein signaling 18)
- RGS2 (regulator of G protein signaling 2)
- RHOA (ras homolog family member A)
- RPS6KB1 (ribosomal protein S6 kinase B1)
- SCN4A (sodium voltage-gated channel alpha subunit 4)
- SLC6A4 (solute carrier family 6 member 4)
- SOCS3 (suppressor of cytokine signaling 3)
- SRC (SRC proto-oncogene, non-receptor tyrosine kinase)
- STAT1 (signal transducer and activator of transcription 1)
- STAT3 (signal transducer and activator of transcription 3)
- STK11 (serine/threonine kinase 11)
- SYK (spleen associated tyrosine kinase)
- TBCB (tubulin folding cofactor B)
- TBXA2R (thromboxane A2 receptor)
- TNNI3 (troponin I3, cardiac type)
- TP53 (tumor protein p53)
- TRPC4 (transient receptor potential cation channel subfamily C member 4)
- TRPC6 (transient receptor potential cation channel subfamily C member 6)
- TTN (titin)
- VASP (vasodilator stimulated phosphoprotein)
